# PMC6547541-13059 2019 1713 MOESM2 ESM.xlsx-Betw DN-Unnamed 31

Organism: Homo sapiens
Source: Enrichr library Rummagene signatures
Set type: gene sets mined from supplementary tables of open-access papers
Resource: https://rummagene.com/

Labelled down (228):
CAVIN1, CNBP, CTDSP1, CTNNBIP1, CXXC5, DDX5, DNAJA2, DNM2, DOT1L, DVL3, E2F1, E2F7, EIF4E2, EIF4G1, ELK3, ERBB2, ERF, ERG, ERH, ESR1, ETS1, F2RL1, FEV, FHL3, FLII,
FZD2, GATA2, GGNBP2, GMCL1, GMCL2, GRB2, GRIN2A, GTF2H4, H1-2, HEYL, HIF1A, HMG20B, HMGA1, HNRNPC, HNRNPCL1, HNRNPCL2, HNRNPCL4, HNRNPR, HSF1, HSPA8, IFITM1, IFITM3, IGF2, INPPL1, INSM1,
IRAK1, IRF7, JUN, JUP, KCNA3, KCNH1, KCNS3, KHSRP, LAMA2, LBH, LEPR, LMNA, LMO4, LUC7L2, MAP3K5, MCM3, MECP2, MED1, MED12, MED31, MICAL2, MMP2, MNDA, MNT, MRTFA,
MSX2, MUC1, MYBBP1A, MYO1C, NAA60, NEK4, NEUROD1, NFE2L2, NFKB2, NFKBIB, NFKBIL1, NOSTRIN, NOTCH3, NPNT, NR1H2, NR1H4, NR5A2, NSG2, NUCLEOLIN, NUP85, OTUD7B, OVOL1, PAWR, PBX1, PIEZO1,
PIH1D1, PIM1, PINK1, PIP4P2, PIR, PLA2G10, PLCB4, PNRC1, POLD1, POLD4, POLDIP3, POLR2H, PPRC1, PRKAR1A, PRLR, PRRC2A, PRRX1, PSMB10, PSMD2, PSMD3, PSMD7, PTPN22, PTPN9, PYHIN1, RAB27A,
RAB2A, RAB6A, RAB6C, RAB6D, RALA, RBM14, RBM14-RBM4, RBM39, REL, RELA, RHOG, RNF144A, RNF40, RPS2, RPS23, RTF1, RUNX1, RUVBL2, S1PR3, SCRT2, SDF2, SELENOT, SEMA3E, SEPHS2, SETD7,
SFPQ, SFRP5, SIGMAR1, SIX2, SKIC2, SKP1, SLC12A7, SLC22A16, SLC4A2, SLC6A17, SLC9A1, SMAD1, SMAD6, SMARCA4, SMARCB1, SMARCC1, SMG5, SMO, SNCA, SNRNP70, SNX6, SOD2, SPPL3, SREBF2, SRPK1,
SRSF8, SRSF9, SSB, SUPT4H1, SYNPO, SZT2, TACO1, TAF11, TAF6, TANK, TAPBP, TBL1X, TBL1Y, TCF3, TCIRG1, TGIF1, TGIF2, TICAM1, TM9SF1, TMEM45B, TNIP1, TRAF7, TRIM31, TRIM32, TRIM38,
TRIM9, TRPV4, TTLL3, TTYH3, TUBB4A, TXNL1, UBA7, UBAP2, USP16, WDR1, WDR5, WWC1, XRCC6, YAP1, YTHDF2, YWHAQ, ZBTB7A, ZC3H12A, ZMIZ2, ZNF207, ZNF219, ZNF444, ZNF524, ZNF592, ZNF593,
ZNF704, ZNF880, ZP1

Study: PMC6547541
